Organism: Danio rerio
Source: Alliance of Genome Resources disease annotations
Evidence codes: IEA electronic annotation; TAS traceable author statement

Associated genes (88):
- soat2 (sterol O-acyltransferase 2): marker via orthology, IEA based on Soat2 (Rno)
- alox5b.2 (arachidonate 5-lipoxygenase b, tandem duplicate 2): implicated via orthology, IEA based on Alox5 (Rno)
- coq8aa (coenzyme Q8A, genome duplicate a): implicated via orthology, IEA based on Coq8 (Dme)
- kirrel3b (kirre like nephrin family adhesion molecule 3b): implicated via orthology, IEA based on kirre (Dme), syg-1 (Cel)
- fat1a (FAT atypical cadherin 1a): implicated via orthology, IEA based on Fat1 (Mmu)
- vldlr (very low density lipoprotein receptor): marker via orthology, IEA based on Vldlr (Rno)
- itsn2a (intersectin 2a): implicated via orthology, IEA based on Itsn2 (Mmu)
- cmip (c-Maf inducing protein): implicated via orthology, IEA based on CMIP (Hsa)
- kirrel1a (kirre like nephrin family adhesion molecule 1a): implicated via orthology, IEA based on kirre (Dme), syg-1 (Cel)
- sh3kbp1 (SH3-domain kinase binding protein 1): implicated via orthology, IEA based on cindr (Dme)
- apoeb (apolipoprotein Eb): marker via orthology, IEA based on APOE (Hsa)
- bglapl (bone gamma-carboxyglutamate (gla) protein, like): marker via orthology, IEA based on BGLAP (Hsa)
- ctns (cystinosin, lysosomal cystine transporter): implicated via orthology, IEA based on CTNS (Hsa)
- pla2g7 (phospholipase A2, group VII (platelet-activating factor acetylhydrolase, plasma)): marker via orthology, IEA based on PLA2G7 (Hsa)
- zgc:174855 (zgc:174855): marker via orthology, IEA based on Ctsl (Rno)
- il1b (interleukin 1, beta): marker via orthology, IEA based on IL1B (Hsa), Il1b (Rno) | implicated via orthology, IEA based on IL1B (Hsa)
- apoa1a (apolipoprotein A1a): marker via orthology, IEA based on Apoa1 (Rno)
- gpx1a (glutathione peroxidase 1a): marker via orthology, IEA based on Gpx1 (Rno)
- nfkbiaa (nuclear factor of kappa light polypeptide gene enhancer in B-cells inhibitor, alpha a): marker via orthology, IEA based on NFKBIA (Hsa)
- kcnj1a.6 (potassium inwardly rectifying channel subfamily J member 1a, tandem duplicate 6): marker via orthology, IEA based on Kcnj1 (Rno)
- kcnj1b (potassium inwardly rectifying channel subfamily J member 1b): marker via orthology, IEA based on Kcnj1 (Rno)
- nfkbiab (nuclear factor of kappa light polypeptide gene enhancer in B-cells inhibitor, alpha b): marker via orthology, IEA based on NFKBIA (Hsa)
- apobb.2 (apolipoprotein Bb, tandem duplicate 2): marker via orthology, IEA based on Apob (Rno)
- plce1 (phospholipase C, epsilon 1): implicated via orthology, IEA based on PLCE1 (Hsa)
- ptgs2a (prostaglandin-endoperoxide synthase 2a): implicated via orthology, IEA based on Ptgs2 (Rno)
- alox5b.3 (arachidonate 5-lipoxygenase b, tandem duplicate 3): implicated via orthology, IEA based on Alox5 (Rno)
- ptgs2b (prostaglandin-endoperoxide synthase 2b): implicated via orthology, IEA based on Ptgs2 (Rno)
- igfals (insulin like growth factor binding protein, acid labile subunit): marker via orthology, IEA based on IGFALS (Hsa)
- epoa (erythropoietin a): implicated via orthology, IEA based on EPO (Hsa)
- magi2a (membrane associated guanylate kinase, WW and PDZ domain containing 2a): implicated, TAS (cl604) PMID:31010479
- apoba (apolipoprotein Ba): marker via orthology, IEA based on Apob (Rno)
- nphs2 (NPHS2 stomatin family member, podocin): marker via orthology, IEA based on Nphs2 (Rno) | implicated via orthology, IEA based on Nphs2 (Mmu)
- cpb2 (carboxypeptidase B2 (plasma)): marker via orthology, IEA based on CPB2 (Hsa)
- bglap (bone gamma-carboxyglutamate protein): marker via orthology, IEA based on BGLAP (Hsa)
- itsn2b (intersectin 2b): implicated via orthology, IEA based on Itsn2 (Mmu)
- kcnj1a.1 (potassium inwardly rectifying channel subfamily J member 1a, tandem duplicate 1): marker via orthology, IEA based on Kcnj1 (Rno)
- zgc:174153 (zgc:174153): marker via orthology, IEA based on Ctsl (Rno)
- dgat1b (diacylglycerol O-acyltransferase 1b): marker via orthology, IEA based on Dgat1 (Rno)
- stoml3b (stomatin (EPB72)-like 3b): implicated via orthology, IEA based on mec-2 (Cel)
- gapvd1 (GTPase activating protein and VPS9 domains 1): implicated via orthology, IEA based on Gapvd1 (Dme)
- apobb.1 (apolipoprotein Bb, tandem duplicate 1): marker via orthology, IEA based on Apob (Rno)
- ednrab (endothelin receptor type Ab): marker via orthology, IEA based on Ednra (Rno)
- nr3c1 (nuclear receptor subfamily 3, group C, member 1 (glucocorticoid receptor)): marker via orthology, IEA based on NR3C1 (Hsa)
- il1fma (interleukin-1 family member A): implicated via orthology, IEA based on IL1RN (Hsa)
- mnmip1 (manchette microtubule inner protein 1): implicated via orthology, IEA based on cindr (Dme)
- ppargc1a (peroxisome proliferator-activated receptor gamma, coactivator 1 alpha): marker via orthology, IEA based on Ppargc1a (Rno)
- kcnj1a.4 (potassium inwardly rectifying channel subfamily J member 1a, tandem duplicate 4): marker via orthology, IEA based on Kcnj1 (Rno)
- cfi (complement factor I): marker via orthology, IEA based on CFI (Hsa)
- tnfrsf11b (tumor necrosis factor receptor superfamily, member 11b): marker via orthology, IEA based on TNFRSF11B (Hsa)
- apoc2 (apolipoprotein C2): marker via orthology, IEA based on APOC2 (Hsa)
- ednraa (endothelin receptor type Aa): marker via orthology, IEA based on Ednra (Rno)
- gpx4a (glutathione peroxidase 4a): marker via orthology, IEA based on GPX4 (Hsa)
- ctsl.1 (cathepsin L.1): marker via orthology, IEA based on Ctsl (Rno)
- serpinc1 (serpin peptidase inhibitor, clade C (antithrombin), member 1): marker via orthology, IEA based on Serpinc1 (Rno); IEA based on SERPINC1 (Hsa)
- kcnj1a.2 (potassium inwardly rectifying channel subfamily J member 1a, tandem duplicate 2): marker via orthology, IEA based on Kcnj1 (Rno)
- coq6 (coenzyme Q6 monooxygenase): implicated via orthology, IEA based on COQ6 (Sce), Coq6 (Dme)
- nos1 (nitric oxide synthase 1 (neuronal)): marker via orthology, IEA based on Nos1 (Rno)
- ctsla (cathepsin La): marker via orthology, IEA based on Ctsl (Rno)
- gpx4b (glutathione peroxidase 4b): marker via orthology, IEA based on GPX4 (Hsa)
- si:dkey-239j18.2 (si:dkey-239j18.2): marker via orthology, IEA based on Ctsl (Rno)
- sod2 (superoxide dismutase 2, mitochondrial): marker via orthology, IEA based on SOD2 (Hsa)
- ece1 (endothelin converting enzyme 1): marker via orthology, IEA based on Ece1 (Rno)
- kcnj1a.3 (potassium inwardly rectifying channel subfamily J member 1a, tandem duplicate 3): marker via orthology, IEA based on Kcnj1 (Rno)
- coq2 (coenzyme Q2, polyprenyltransferase): implicated via orthology, IEA based on Coq2 (Dme)
- apoea (apolipoprotein Ea): marker via orthology, IEA based on APOE (Hsa)
- alox5b.1 (arachidonate 5-lipoxygenase b, tandem duplicate 1): implicated via orthology, IEA based on Alox5 (Rno)
- fat1b (FAT atypical cadherin 1b): implicated via orthology, IEA based on Fat1 (Mmu)
- kirrel3a (kirre like nephrin family adhesion molecule 3a): implicated via orthology, IEA based on kirre (Dme), syg-1 (Cel)
- apoa1b (apolipoprotein A1b): marker via orthology, IEA based on Apoa1 (Rno)
- ddc (dopa decarboxylase): marker via orthology, IEA based on Ddc (Rno)
- acat1 (acetyl-CoA acetyltransferase 1): marker via orthology, IEA based on Acat1 (Rno)
- gpx3 (glutathione peroxidase 3): marker via orthology, IEA based on GPX3 (Hsa), Gpx3 (Rno)
- gpx1b (glutathione peroxidase 1b): marker via orthology, IEA based on Gpx1 (Rno)
- cfl1 (cofilin 1): marker via orthology, IEA based on Cfl1 (Rno)
- kcnj1a.5 (potassium inwardly rectifying channel subfamily J member 1a, tandem duplicate 5): marker via orthology, IEA based on Kcnj1 (Rno)
- tfpia (tissue factor pathway inhibitor a): marker via orthology, IEA based on TFPI (Hsa)
- coq8ab (coenzyme Q8A, genome duplicate b): implicated via orthology, IEA based on Coq8 (Dme)
- mpv17 (mitochondrial inner membrane protein MPV17): implicated via orthology, IEA based on Mpv17 (Mmu)
- kirrel1b (kirre like nephrin family adhesion molecule 1b): implicated via orthology, IEA based on kirre (Dme), syg-1 (Cel)
- lipca (lipase C, hepatic type a): implicated via orthology, IEA based on Lipc (Rno)
- arhgdia (Rho GDP dissociation inhibitor alpha): implicated via orthology, IEA based on Arhgdia (Mmu)
- zgc:174154 (zgc:174154): marker via orthology, IEA based on Ctsl (Rno)
- nphs1 (NPHS1 adhesion molecule, nephrin): marker via orthology, IEA based on Nphs1 (Rno) | implicated, TAS PMID:28759637 | implicated via orthology, IEA based on Nphs1 (Mmu), sns (Dme), syg-2 (Cel)
- coq8b (coenzyme Q8B): implicated via orthology, IEA based on Coq8 (Dme)
- dgat1a (diacylglycerol O-acyltransferase 1a): marker via orthology, IEA based on Dgat1 (Rno)
- smad1 (SMAD family member 1): marker via orthology, IEA based on Smad1 (Rno)
- epob (erythropoietin b): implicated via orthology, IEA based on EPO (Hsa)
- ctslb.4 (ctslb.4): marker via orthology, IEA based on Ctsl (Rno)

Further genes annotated to more specific terms (37):
- anxa5a (annexin A5a)
- anxa5b (annexin A5b)
- avil (advillin)
- ccl38.6 (chemokine (C-C motif) ligand 38, duplicate 6)
- cdkn1a (cyclin dependent kinase inhibitor 1A)
- daam2 (dishevelled associated activator of morphogenesis 2)
- dgke (diacylglycerol kinase, epsilon)
- emp2 (epithelial membrane protein 2)
- il17a/f1 (interleukin 17a/f1)
- il17a/f2 (interleukin 17a/f2)
- il17a/f3 (interleukin 17a/f3)
- kank2 (KN motif and ankyrin repeat domains 2)
- kat2a (lysine acetyltransferase 2A)
- kat2b (lysine acetyltransferase 2B)
- lama5 (laminin subunit alpha 5)
- lamb2 (laminin subunit beta 2)
- lgals2a (galectin 2a)
- magi2b (membrane associated guanylate kinase, WW and PDZ domain containing 2b)
- nos1apa (nitric oxide synthase 1 (neuronal) adaptor protein a)
- nos1apb (nitric oxide synthase 1 (neuronal) adaptor protein b)
- nup107 (nucleoporin 107)
- nup133 (nucleoporin 133)
- nup160 (nucleoporin 160)
- nup205 (nucleoporin 205)
- nup85 (nucleoporin 85)
- nup93 (nucleoporin 93)
- ptpro (protein tyrosine phosphatase receptor type O)
- sgpl1 (sphingosine-1-phosphate lyase 1)
- smarcal1 (SWI/SNF related, matrix associated, actin dependent regulator of chromatin, subfamily a-like 1)
- stat6 (signal transducer and activator of transcription 6, interleukin-4 induced)
- tbc1d8b (TBC1 domain family member 8B)
- tns2a (tensin 2a)
- tns2b (tensin 2b)
- trpc6a (transient receptor potential cation channel, subfamily C, member 6a)
- trpc6b (transient receptor potential cation channel, subfamily C, member 6b)
- wt1a (WT1 transcription factor a)
- wt1b (WT1 transcription factor b)

Disease: nephrotic syndrome
A nephrosis characterized by marked increase in glomerular protein permeability resulting in marked elevation of urine protein levels, hypoalbuminemia, hyperlipidemia, and hypercoagulability.
Identifier: DOID:1184
Synonyms: Nephrotic Syndromes
Parent terms: is a syndrome; is a nephrosis
Child terms with annotated genes: Schimke immuno-osseous dysplasia (1); Pierson syndrome (3); lipoid nephrosis (7); familial nephrotic syndrome (40)
